Organism: Homo sapiens
Source: Harmonizome dataset TISSUES Experimental Tissue Protein Expression Evidence Scores
Set type: tissue
Association: protein-tissue associations by integrating evidence from experimental studies
Measurement: association by data aggregation

Genes (1640):
DDI1 LRP2 NRIP1 HSPG2 SPTBN4 SPTBN2 TAF1 ZGRF1 GPI MACF1 NHERF4 DYNC1H1 NCF1 AHNAK RPS6KC1 ITGA3 CALM2 CALM3 ENO1 GHITM ZBTB7C XRCC6 BHMT FTL HLA-A
GDI2 GDI1 LGMN TUBA1C TUBA1B EEF1A1 CALU RFPL4A RGS4 CD24 HNRNPA1 HSPD1 TPI1 RPL7A YWHAE PPIA AMN TF HLA-DQA1 IGF2 AKR1B1 TMBIM6 TMBIM1 DRD4 WDR1
PGK1 MBP OS9 HNRNPK SERINC1 EEF1G RPL8 RPL9 RPL6 RPL4 RPL5 RPL3 IGHG1 ITM2B HSPA1A RACK1 FTH1 PRKCSH CERKL TUBB PI4KAP2 CTNNA1 ACSF2 PTTG1IP B2M
PSAP APP IGFBP3 TXNIP ATP5F1A LMNA KRT7 APOE APOB HDLBP PRNP NAP1L1 SLC27A2 AHCY DDX5 ACTB NOP56 UBC AQP1 PKM NONO ARL6IP1 HMGB1 TGM2 EIF3L
ANXA2 ANXA6 GATM ACSM2B RAB7A NEFM NEFL PLS3 SPARC PRDX4 PRDX3 ALDH1A1 CEBPD RHOB HIGD1A ENG CNDP2 P4HB SURF4 GRN ATP1A1 VCP CAP1 HSP90B1 FN1
GNAS RPS3A PDZK1 PLP1 SPP1 CA12 GAPDH SLC3A2 SLC3A1 EIF4G2 RPL23A BSG IARS1 RBMX TGFBI SNAP25 CCT3 PGAM1 RPL13A RPLP0 CCN2 HADHB SQSTM1 UMOD RTN4
UGT1A1 ACTG1 ZNF207 QARS NPM1 SERP1 SEPTIN7 RBM12 ALB LDHA LDHB CFL1 SERPINH1 NDRG1 NDRG2 SRSF2 RPL36A EFHB GNAI3 RPS19 EIF4A1 EIF4A2 VIM AP2M1 HSP90AB1
PEPD RPL14 RPL17 RPL10 RPL13 PPP2R1A SLC12A1 GSN PPME1 SRP9 NUCB1 CYCS SLC22A8 UGT2B7 HSP90AA1 SCP2 HSPA8 HNRNPDL RPS4X RPS6 RPS3 RPS2 RPS8 RPSA RPL26
TPT1 APLP2 GPX3 BGN PLG ALDOA CAVIN1 CRTAP CFI CALM1 PDK2 SEC61A1 DDIT4 RPL12 FKBP10 RPL18A PCNA PPT1 DYNC1I2 LAMB1 XRCC5 BCL2 HLA-B ACTN1 EZR
SPTA1 AZIN1 ADIPOR1 TPD52L2 TUBA1A EXOSC10 CALR DCXR NFYC PAH H1-4 HSD11B2 NCOA4 FCHSD1 HNRNPA3 CTSA CTSB CTSC CTSD NACA USP11 USP16 GSTA2 STRAP YWHAB
RPSA2 RRM2 RRM1 BBOX1 SLC4A4 MXRA8 ITGB1 RAN ENO2 DYNLL1 GLO1 SNORD1C WBP2 DDX24 CALB1 MAPK1IP1L RPL37A AP2B1 PVR FOS LTA4H SOD2 NUP155 SERPINA5 TAT
CCDC180 AGXT2 DAB2 RPS24 RPS20 TMSB4X PFKP CHURC1 CDH16 CPA4 NPHS2 TMEM50A TMED4 TMED2 HNRNPU HNRNPC HNRNPF SLC6A13 CD59 GARS1 EWSR1 OAZ1 EEF1D SCD ITM2C
RPL7 RARS1 PHGDH ECH1 NOP53 HSPA1B LAPTM4A LAPTM4B UHRF2 MAT2A FHL1 UBQLN1 HSD17B12 FLNA PSMD3 PSMD2 SLC13A3 PLAT SYPL1 CLIC4 BRD2 SRRM2 H3-3B CSNK1A1 GLYATL1
KIAA1549 KRT8 SPTBN1 UBE2D3 CABP2 MBOAT7 ACADVL CHN1 CAV1 ATP5PD ATP5F1B ATP5F1D NHERF1 KRT19 KRT18 ACAA2 FUS IGHV1-69 HSF4 B4GALT4 HSPB1 PEDS1 TMEM59 ACTR1A QSOX1
CANX TBC1D26 TBC1D28 AK2 MME SKP1 MAEA HLA-E IPO5 PLOD1 ALDH6A1 MST1 PELO CGGBP1 MGAT1 SHMT2 SHMT1 WARS1 NPAS2 FSTL1 UBB DAZAP2 LAMP2 ASAH1 EIF3C
EIF3D GALNT14 REEP5 ARL6IP5 PRKAR1A TKT PSMA4 AGPAT3 CCNC CCNI SDHA SDHD COL12A1 BCAP31 THY1 TARDBP PFN1 HYOU1 AMACR CALD1 FLNB HNRNPH1 UROD ANPEP COPB2
SNX17 MICU1 MMADHC PRDX6 PRDX1 ACADM RHOA TOMM20 RPL31 DGKZ SLC22A6 TPP1 SPTB PRPS1 VCL TAX1BP1 ZFP36L2 BHMT2 HLA-DRB1 MUC20 ACTR3 EIF1 PLK2 HMGN2 GANAB
ETNK2 NQO1 SHISA5 TPM3 TPM1 CCT6A FSCN1 RDH11 ABHD14A TACC2 RPL38 ATF4 SDF4 HERPUD1 TSC22D1 CA2 NDUFA5 EIF6 SLC5A12 SDCBP SLC39A1 RBM4 HEXA HEXB MOAP1
VAMP3 SLC23A1 PLEKHB1 MIDN LITAF SFXN2 CCT8 CCT7 CCT5 ASPH ATP1B1 RPL27A HMGA1 MLEC CNN2 LRPPRC CDC42 GFAP DLD EPHX2 RPLP1 KTN1 SLC16A3 HIF1A PAX8
KCNJ1 HADHA MT-ATP8 DCDC1 ACCS MATR3 AIF1L MCM7 LASP1 MDH2 MDH1 SERPINE2 ZDHHC9 C11orf58 BKGD SLC25A3 KPNB1 RTN3 TMEM245 UGP2 EHD1 PDIA3 CD164 DNASE1L3 TXNDC5
PRMT5 ENPEP AGMAT H1-10 CLU KNG1 IDH2 CLTRN AKAP13 RPL41 IMMT SEPTIN2 YARS1 ALDH4A1 SARAF CSRP1 ATP6V1H MVP BCAR1 CD2 SLC6A19 RNF10 HIBCH UQCRC2 NDRG4
SRSF7 SRSF1 SRSF3 PIGH PMPCA NUCLEOLIN SHC1 SMPDL3A CLTC SNRPN SNRPB EEF2 LIPA ATP6AP1 NARS1 GNAI2 RPS11 RPS10 RPS17 MAP1LC3B IRF7 DHCR24 TNFRSF1A DAP AGT
MAG MAF CSDE1 ARF1 ARF4 CD44 SMARCA5 POLR2E TMCO1 CXCL14 SGK1 ACP2 GLS AIFM1 MIR1244-1 VAT1 RPL15 RPL11 RPL19 MORF4L2 SAT1 GDF15 SF3A1 A2M OAT
C1QL3 SLC12A3 ATP5PB PABPC1 SERBP1 PCK2 PCK1 PPM1G PPP2CA ARPC2 DDX17 PRKRIP1 SLC35A2 TNPO1 TINAG TXNRD1 COASY CST3 TBC1D1 ALDH9A1 GPM6A NDUFV1 LAMA5 MAGI1 OCLN
THBS1 HSPA9 MIOX RPN1 TMSB4XP4 SEPHS2 SLC25A6 SLC25A5 RPS7 RPS5 RPL22 SLC2A3 SLC2A1 ADD3 FMO1 GOT2 GOT1 CNP ACTA2 PEA15 MGAT4B BZW1 PLEKHA3 MYH9 CAPN2
FKBP6 LRRC75B EIF4B RPL10A USP1 SUCLG1 ALDOB ATRN ITGA5 IGF2R ABAT MAGT1 VMP1 ERGIC3 OIP5 RPL36AL CHMP5 MPDU1 LPCAT3 TAGLN BBOF1 PDK4 ALPL ATP5F1C NPC2
DAG1 SLC36A2 BTG1 PSMB7 PSMB6 PSMB5 PSMB4 PSMB3 PSMB1 TMEM165 COL14A1 MACROD1 SELENOF PHAX ST7 MTCH2 MCL1 MAP1B ACSS2 PCNP DNPH1 ILF3 BOC GBX2 ADAM15
HAGH G3BP1 FAM151A LAMB2 MPHOSPH6 MGP SAMD4B ABI1 CLINT1 C4B NUCKS1 SLC22A2 ELAC2 BACC1 CYFIP2 KLHDC3 SPATA13 BEX3 ACTN4 RAB6A HGSNAT SERF2 NAT8 COX5A COX5B
TRMT112 MPC2 PC PLOD3 SLC25A36 SLC25A39 STOM PBLD GPC3 ALDH3A2 MOB4 DHX29 CCNI2 DCN ARCN1 TLE5 INTS11 PDHA1 CALCOCO2 MRPS6 CAB39 ALDH1B1 COX7A2L SMARCC2 BLOC1S1
SLC38A1 SLC38A2 YBX1 YBX3 NCOA1 HIGD2A UBA52 HNRNPA0 HOXA7 CTSH CTSK CTSL UBA1 PWP1 ACOT13 USP10 TSPYL1 C18orf32 NRP1 GSTA1 GSTA3 SIGLEC14 CNBP TXN2 AGAP4
YWHAQ SCNN1A TSLIG3A PPIG PPIB NAA50 CFDP1 TDP2 TG TPCN1 GFM1 DCTN2 ITGB3 ITGB5 FGB NRDE2 HNRNPR C1QBP HNRNPL GOLGB1 GADD45A IFNB1 MAP7 MAP4 TRAPPC1
GDAP2 UBTF RELA COPS5 TEX14 DYNLL2 GPS1 EGR1 DNASE1L1 COL1A2 EPCAM WBP1 MORF4 MRPL19 RTRAF DNPEP NSA2 RMDN3 ZCCHC17 PTGR1 DSP CAPZA2 SNW1 OCIAD2 MYADM
KIAA0753 COMT EFHD1 SOD1 SERPINA3 ANP32B ANP32CP ANP32A NEDD8 RAB5A RAB5C COX6C NASP PNPO CLDND1 RIC8A RABAC1 RPS26 RPS27 RPS25 RPS23 RPS21 RPS28 RPS29 GLG1
EMP1 COX6A1 NREP ATP6V1E1 KRTCAP2 PRMT2 HSD17B4 PEBP1 CBX3 ACADSB ERCC3 MRPS15 PFKM SNURF SSR2 SSR3 OXA1L DPM1 CKAP5 TMEM50B TMED5 TMED9 HNRNPM HNRNPD SPATA6
HIPK2 GTF3C5 SC5D MTIF3 SLC47A2 SLC47A1 SH3BGRL SERINC3 SERINC2 OTUB1 DCAF6 HPD OAZ2 FBP1 URI1 ACO2 TMEM69 C5orf24 ACO1 MCAM KLF9 PCYT2 PTGES3 VPS52 RTBDN
EPRS1 EDF1 CDHR5 HARS1 PCP4 DHX15 SMIM24 NOX4 MTFR1 PTGIR ESYT1 PRSS8 NUDT16 AQP2 AQP3 C11orf96 ACTC1 SPOP GLRX5 S100A11 S100A10 TCTN3 BSCL2 SYNE2 UBL5
HSD17B14 MT2A PSMD1 DKK3 HDAC2 CST2 POLD4 ATP2C1 CERS2 TPRG1 COL18A1 UBE2L3 SLC13A2 PMM2 ZC3H13 ZC3H18 DHX9 GRINA LRPAP1 SMAD3 PNN IGFBP7 IGFBP4 IGFBP5 PMS2P5
CLIC1 VIL1 DNAJB14 ARHGAP24 DYNC1LI2 OGDH H3-3A CUX1 RAP1B MYF5 MYF6 MYOD1 TFG LRRC41 PALM3 ATP6V0A4 ATP6V0A1 CITED2 GAL3ST1 BDH2 MARCKS STAT6 KRT5 CHMP2B CHMP2A
H2AZ2 YTHDF2 GLB1 APOM PREPL LGALS3BP G0S2 CCDC3 NDFIP2 HP LETMD1 ECE1 LMNB2 MRPS28 ATP5PF ATP5ME ATP5PO ME2 ATP5F1E NHERF2 HHIP KRT17 KRT13 PKLR TMEM259
TM9SF3 SPATS2L ACAA1 CMTM2 NDUFA13 ALDH1L1 GNG5 SMARCE1 CLK1 SPATA33 ARHGAP45 KPNA2 CSPG4 TAF7 TSPAN33 ALAD KARS1 ATP5IF1 TMEM52 ACLY MGST3 MGST1 VAPB WDR72 PRPF8
TMSB10 AGRN ACSM3 TRIM28 GNPAT PPDPF MYL12B MYL12A NAP1L4 KANK4 KANK1 TWF1 PTPA PTGDS ANKRD36 AK3 TBCA EXOSC3 SEC11C ERP29 ADIRF MTG2 TIMP3 DDX1 SLC7A8
HLA-C SLC7A7 IPO9 NRBP1 PAQR6 FADS2 CMPK1 RAD21 TSN FUT6 ATP5MF SF1 DDX39B MT1H MT1F MT1G MT1A GLTPD2 NAE1 GLRX MMP7 IRF2BP2 SUPT7L JUN JUP
CTNND1 PURA ZBTB1 AKR1A1 FGF17 VCAM1 KCNJ16 KCNJ15 APOL1 OGA H3-4 MMUT ATP6V0B ATP6V0C LAMP1 ALDH2 SULT1C2 CD81 GALNT11 BRI3 PTBP1 PRAP1 RBKS TICAM2 REEP6
SEC31A LONP1 SLC28A1 SAR1A SAR1B NDFIP1 LY6G5B CLCNKB UQCRQ UQCRH UQCRB ATP6V0D2 ATP6V0D1 PTPN1 BTF3 NNMT GPNMB GPAT3 SLC34A1 EIF3CL UBR4 NCKAP1 GSTP1 CAPZB TOMM6
TOMM7 TTC38 EIF3H EIF3I EIF3K EIF3M EIF3A EIF3B EIF3E DNAJB1 DNAJB6 GRSF1 CCDC198 SAE1 RBM8A CAST CBR1 ANXA5 ANXA4 M6PR PMS2 NXF1 RPL35A VPS35 PXN
TCN2 GPRC5A IL32 DDX56 GNB2 CLN3 ACSM2A UCHL1 NPEPPS DEPP1 HNRNPH3 HNRNPH2 HNRNPUL2 DCAF11 TXN PRC1 DDAH1 GALNT2 KIF12 KIF1C ZFP36 LOXL2 SELENBP1 COPB1 SMTN
TMEM87A GPD1 EIF4EBP2 TFCP2L1 PSAT1 KHK EEF1B2 APOA5 APOA1 CIRBP DBI MED1 TCF4 TMEM52B PRDX5 PRDX2 ZFX SORD GALM CSNK2B FXYD4 FXYD2 RBP4 RBP5 G6PC3
RHOC NPR3 NR2F2 HSPE1 CTTN MICB DHRS7 HRG ECHS1 SET CYP17A1 TMED10 SETD3 TLN1 PITRM1 RNASEK SDC2 SDC4 SNRNP70 RPL37 IDH3B ALDH8A1 VEGFA HACD3 NR4A1
NDUFB9 NDUFB8 NDUFB5 NDUFB2 NDUFB1 PHB1 RBM39 ZNF32 UPP2 SPAG9 UBASH3B GABARAP MANF SLC22A7 TNFSF4 MYL6 MPP1 MYLK YME1L1 GORASP2 SUMF2 ACY3 ATP5MC3 ATP5MC2 CSNK2A1
TCEAL3 TCEAL4 ASS1 GOLIM4 UGCG ATP2A2 CYP27B1 RETREG1 RNF114 PIPOX MLF2 HLA-DPA1 KIAA1191 RAC1 TUBG1 CLCN5 DNAJA1 RNF130 DGLUCY MYO1C LGALS3 LGALS1 ZFAND5 EIF1AY CHD9
TTC3 ZFP36L1 ADH5 IL6ST DBN1 DBNL CYSTM1 ACAT1 SLC37A4 B3GNT1 GINM1 HLA-DRB4 PTK2 AFF1 NT5E PTCD3 GET3 GPAA1 SLC44A2 COQ9 C1S RNF4 GDE1 HIPK3 NAPA
LARP7 LGR4 SLC35B2 S100A6 TCFL5 GNG10 COPZ1 LUM TIMMDC1 GNPTG TBC1D22A TFRC CCDC39 SMS PCGF2 MAGED2 STC1 NDUFV2 TRIM44 PFDN5 MTHFS PDE4DIP DDOST HMGN1 EFTUD2
CPSF3 MDM2 WWTR1 CD63 PSCA AOX1 ISCU GLIS2 G6PC1 SERPINF2 VPS26A OXCT1 CUBN WSB1 WSB2 FTCD RAB2A GLRA2 CD74 PPP2R3C NQO2 ARRDC3 TNS1 TPM4 ETFA
YKT6 PNRC2 GBA1 EIF4G1 CD151 HPGD RPL39 RPL36 RPL34 RPL35 RPL32 RPL30 ATF6 PPWD1 PTGER3 BHLHE40 ECHDC1 SLC2A11 SARS1 TRA2B TSC22D3 AMD1 PPP1R8 TRPV2 NDUFA7
NDUFA3 NDUFA1 NDUFA8 NDUFA9 EIF5 HIBADH COX6A1P2 CSE1L SLC39A4 SLC39A5 SCAF8 RBM6 RBM5 CAT COA5 COA3 ARSD FBLN5 ZNF181 ALYREF TRAM1 VAMP8 CRYL1 SLC23A3 PLEKHB2
SEC13 FBXO3 FBXO7 CORO1C YWHAZ FLII PLXNB2 WLS TNFSF13 TNFSF10 CCT2 CCT4 UBE2V2 CMBL WNK1 TOB1 TNIP1 SNX2 SNX5 ORAI2 FABP5 FABP3 AKR1C1 NEU1 SCNN1G
CNN3 OLFM4 APEX1 NNT FDPS HEXIM1 TNC STAU1 MSN DRAP1 PNISR AP3D1 CLPTM1 DPYS VEZF1 NUDT4 RPLP2 SLC16A9 SLC16A4 HECTD1 SLC22A13 PRKAB1 DSG2 PEX19 FN3K
ATP5MK NUP210L LRRC59 AP1M1 PSMC1 PSMC2 PSMC3 TMEM174 IGKV1-5 PHB2 LUC7L3 LUC7L2 EHHADH NME7 PDZD9 CYP4A11 P4HA2 NF1 PPP1R10 AZGP1 SCARB2 SLIRP PZP LIMA1 LAMC3
LAMC1 SRP14 C17orf58 CNTNAP3 DPEP1 GLYAT IFNAR1 IRAK1 PDLIM5 PDLIM1 CAPNS1 QKI TM4SF1 HGD IER2 HUWE1 PKP4 TMT1A RAMAC NOXO1 RAB13 RAB14 RAB1A TINAGL1 NAXE
SCOC EHD3 EHD2 SYDE2 GLUD2 GLUD1 UGT1A9 PDIA6 RIDA MUC1 AIG1 DDX41 FABP1 EPS8L2 BTD CROCC HMGCL TMEM176A TMEM176B GCDH DMGDH PLIN4 PLIN2 PLIN3 ARPC1A
JUNB JUND MOCS2 ERG28 DDB1 FUCA1 IMPA2 MTDH EPAS1 CHAMP1 LMAN2 SNORA29 RPS15A IFITM3 CUTA ADGRE5 ATP11A OGDHL ARFGAP2 SCG2 BYSL PAICS PTMAP7 IMPDH2 QRICH1
CDH6 SUPT6H CARD14 SLC6A8 MAPRE1 MED29 RENBP KDELR2 KDELR1 ST13 SPOCK1 CSRP2 ATP6V1F RAP1GDS1 NFE2L1 ASNSD1 SRMS TGOLN2 INHBB CD4 CD9 NUSAP1 SLC2A4RG GOLGA4 GOLGA7
PTMS TRAP1 RAD23A CRYAB ELF3 FOLR1 COL4A2 COL4A1 COX4I1 ATP6V0E1 XPNPEP2 UQCRC1 RETSAT TMEM14C TMEM14B CFHR5 ZMAT2 TARS1 TUFM MBNL1 SRSF5 SRSF6 EIF2AK1 TIMM17A PIGR
PIGT PUF60 PLVAP SAP18 TALDO1 CRYZ AKAP1 CETN2 PMPCB ATP6V1B1 ATP6V1B2 ATP5MG CARS1 SLC22A11 ARHGDIA CES2 HBA2 ZNF91 SZRD1 BLMH KLK1 NDUFS1 NDUFS5 NDUFS7 CLTA
ISCA1 HINT1 IFITM2 MTHFD1 RTCB ATP6AP2 RBBP7 RBBP4 GGTLC2 TENT4A NAMPT COX7B COX7C THUMPD1 UBAP1 RPS13 RPS12 RPS16 RPS15 RPS14 RPS18 RRAGA GGT2P GGT1 GGTLC1
GGTLC3 C5orf58 DEFB1 COX6B1 RAB11A RAB11B CLDN2 CLDN4 MRFAP1 SERTAD4 RDX ACMSD PARK7 GUSB FOSL2

Set: urinary tract
The organs of the body that produce and discharge urine. These include the kidneys, ureters, bladder, and urethra. (BRENDA Tissue and Enzyme Source Ontology, BTO_0001244)
